Set: arylsulfatase
Species: Homo sapiens
Database: Harmonizome dataset GeneRIF Biological Term Annotations
Set type: biological term
Association: gene-biological term associations from literature-supported statements describing functions of genes
Measurement: association by literature curation

Genes (13):
- CXCL8 (C-X-C motif chemokine ligand 8)
- ARSB (arylsulfatase B)
- RHOA (ras homolog family member A)
- PSAP (prosaposin)
- SP1 (Sp1 transcription factor)
- ARSA (arylsulfatase A)
- LGALS3 (galectin 3)
- ARSG (arylsulfatase G)
- HSPA2 (heat shock protein family A (Hsp70) member 2)
- MMP9 (matrix metallopeptidase 9)
- ARSK (arylsulfatase family member K)
- WNT9A (Wnt family member 9A)
- SPAM1 (sperm adhesion molecule 1)
